Gene set: Silicon Dioxide
Species: Homo sapiens
Database: Harmonizome dataset CTD Gene-Chemical Interactions
Description: A silicon oxide made up of linear triatomic molecules in which a silicon atom is covalently bonded to two oxygens. (Chemical Entities of Biological Interest Ontology, CHEBI_30563)
Link: http://ctdbase.org/detail.go?type=chem&acc=D012822
Set type: chemical
Association: gene-chemical associations by manual literature curation
Measurement: association by literature curation

Genes (75):
- ACLY (ATP citrate lyase)
- AHR (aryl hydrocarbon receptor)
- APP (amyloid beta precursor protein)
- BAX (BCL2 associated X, apoptosis regulator)
- BCL2 (BCL2 apoptosis regulator)
- BIRC3 (baculoviral IAP repeat containing 3)
- CASP1 (caspase 1)
- CASP3 (caspase 3)
- CAT (catalase)
- CCL2 (C-C motif chemokine ligand 2)
- CCL5 (C-C motif chemokine ligand 5)
- CCL7 (C-C motif chemokine ligand 7)
- CSF2 (colony stimulating factor 2)
- CSF3 (colony stimulating factor 3)
- CTSB (cathepsin B)
- CXCL1 (C-X-C motif chemokine ligand 1)
- CXCL10 (C-X-C motif chemokine ligand 10)
- CXCL2 (C-X-C motif chemokine ligand 2)
- CXCL8 (C-X-C motif chemokine ligand 8)
- DNMT1 (DNA methyltransferase 1)
- EGFR (epidermal growth factor receptor)
- EGR1 (early growth response 1)
- ENTPD1 (ectonucleoside triphosphate diphosphohydrolase 1)
- FAS (Fas cell surface death receptor)
- FASN (fatty acid synthase)
- FLOT1 (flotillin 1)
- FLOT2 (flotillin 2)
- GLO1 (glyoxalase I)
- GSK3B (glycogen synthase kinase 3 beta)
- GSR (glutathione-disulfide reductase)
- H2AX (H2A.X variant histone)
- HMOX1 (heme oxygenase 1)
- IFNG (interferon gamma)
- IL10 (interleukin 10)
- IL12A (interleukin 12A)
- IL12B (interleukin 12B)
- IL17A (interleukin 17A)
- IL1A (interleukin 1 alpha)
- IL1B (interleukin 1 beta)
- IL1R1 (interleukin 1 receptor type 1)
- IL22 (interleukin 22)
- IL23A (interleukin 23 subunit alpha)
- IL4 (interleukin 4)
- IL5 (interleukin 5)
- IL6 (interleukin 6)
- LIF (LIF interleukin 6 family cytokine)
- MAP1LC3B (microtubule associated protein 1 light chain 3 beta)
- MAPK1 (mitogen-activated protein kinase 1)
- MAPK3 (mitogen-activated protein kinase 3)
- MAPK8 (mitogen-activated protein kinase 8)
- MAPT (microtubule associated protein tau)
- MARCO (macrophage receptor with collagenous structure)
- MME (membrane metalloendopeptidase)
- MPO (myeloperoxidase)
- MYD88 (MYD88 innate immune signal transduction adaptor)
- NFE2L2 (NFE2 like bZIP transcription factor 2)
- NFKB1 (nuclear factor kappa B subunit 1)
- NFKBIA (NFKB inhibitor alpha)
- NLRP3 (NLR family pyrin domain containing 3)
- NOS2 (nitric oxide synthase 2)
- OGG1 (8-oxoguanine DNA glycosylase)
- PARP1 (poly(ADP-ribose) polymerase 1)
- PON1 (paraoxonase 1)
- PTGS2 (prostaglandin-endoperoxide synthase 2)
- PYCARD (PYD and CARD domain containing)
- RELA (RELA proto-oncogene, NF-kB subunit)
- SOD1 (superoxide dismutase 1)
- SOD2 (superoxide dismutase 2)
- TGFA (transforming growth factor alpha)
- TGFB1 (transforming growth factor beta 1)
- TICAM1 (TIR domain containing adaptor molecule 1)
- TNF (tumor necrosis factor)
- TP53 (tumor protein p53)
- VEGFA (vascular endothelial growth factor A)
- ZFP36 (ZFP36 zinc finger CCCH-type)
